myeloid cell differentiation (GO:0030099)
Danio rerio, FishEnrichr library GO Biological Process 2018

Set type: genes annotated to a Gene Ontology biological process

Genes (51):
- abcb10 (ATP binding cassette subfamily B member 10)
- ak3 (adenylate kinase 3)
- akap10 (A-kinase anchoring protein 10)
- arhgef3 (Rho guanine nucleotide exchange factor 3)
- arpc1b (actin related protein 2/3 complex, subunit 1B)
- atp5if1a (ATP synthase inhibitory factor subunit 1a)
- atp5if1b (ATP synthase inhibitory factor subunit 1b)
- brd2a (bromodomain containing 2a)
- brd2b (bromodomain containing 2b)
- brd3a (bromodomain containing 3a)
- casp3a (caspase 3, apoptosis-related cysteine peptidase a)
- casp3b (caspase 3, apoptosis-related cysteine peptidase b)
- cdc73 (cell division cycle 73, Paf1/RNA polymerase II complex component, homolog (S. cerevisiae))
- cfap251 (cilia and flagella associated protein 251)
- fgf21 (fibroblast growth factor 21)
- flvcr1 (FLVCR choline and heme transporter 1)
- gata1a (GATA binding protein 1a)
- gfi1aa (growth factor independent 1A transcription repressor a)
- kif1b (kinesin family member 1B)
- klf17 (KLF transcription factor 17)
- lmo2 (LIM domain only 2 (rhombotin-like 1))
- lpar3 (lysophosphatidic acid receptor 3)
- mastl (microtubule associated serine/threonine kinase-like)
- mpl (MPL proto-oncogene, thrombopoietin receptor)
- npas4l (neuronal PAS domain protein 4 like)
- ptena (phosphatase and tensin homolog A)
- ptenb (phosphatase and tensin homolog B)
- ptpn9a (protein tyrosine phosphatase non-receptor type 9a)
- rasa3 (RAS p21 protein activator 3)
- rbpms (RNA binding protein, mRNA processing factor)
- rnf145b (ring finger protein 145b)
- rpl35a (ribosomal protein L35a)
- rplp1 (ribosomal protein lateral stalk subunit P1)
- rps27
- rps29 (ribosomal protein S29)
- satb1b (SATB homeobox 1b)
- sbds (SBDS ribosome maturation factor)
- sfxn4 (sideroflexin 4)
- slc25a38a (solute carrier family 25 member 38a)
- slc25a38b (solute carrier family 25 member 38b)
- slc4a1a (solute carrier family 4 member 1a (Diego blood group))
- smad1 (SMAD family member 1)
- smad9 (SMAD family member 9)
- snx3 (sorting nexin 3)
- sparc (secreted protein, acidic, cysteine-rich (osteonectin))
- tbx16 (T-box transcription factor 16)
- tfr1a (transferrin receptor 1a)
- tpma (alpha-tropomyosin)
- trim2a (tripartite motif containing 2a)
- trim33 (tripartite motif containing 33)
- vhl (von Hippel-Lindau tumor suppressor)
